Organism: Gallus gallus
Source: Gene Ontology annotations
Aspect: molecular function
Evidence codes: IEA electronic annotation

Genes annotated directly (2):
- A0A8V0YJ50: enables, IEA
- PRKD1 (protein kinase D1): enables, IEA

GO term: phosphatidylinositol 3-kinase activator activity
Binds to and increases the activity of a phosphatidylinositol 3-kinase (PI3K).
Identifier: GO:0141038
Parent terms: is a phosphatidylinositol 3-kinase regulator activity
